Gene set: Gamma heavy chain disease
Species: Homo sapiens
Database: Enrichr library Rare Diseases GeneRIF Gene Lists
Set type: genes associated with a disease
Resource: https://www.ncbi.nlm.nih.gov/gene/about-generif

Genes (142):
- CLTC (clathrin heavy chain)
- MYH14 (myosin heavy chain 14)
- IGHV1-69 (immunoglobulin heavy variable 1-69)
- CYP1A2 (cytochrome P450 family 1 subfamily A member 2)
- OCRL (OCRL inositol polyphosphate-5-phosphatase)
- STAT6 (signal transducer and activator of transcription 6)
- XRCC1 (X-ray repair cross complementing 1)
- TGM2 (transglutaminase 2)
- DYNC2H1 (dynein cytoplasmic 2 heavy chain 1)
- AGTR1 (angiotensin II receptor type 1)
- JAK2 (Janus kinase 2)
- RUNX1 (RUNX family transcription factor 1)
- IL1B (interleukin 1 beta)
- ACTC1 (actin alpha cardiac muscle 1)
- S100A9 (S100 calcium binding protein A9)
- NQO1 (NAD(P)H quinone dehydrogenase 1)
- SOD1 (superoxide dismutase 1)
- MYH11 (myosin heavy chain 11)
- DPP4 (dipeptidyl peptidase 4)
- APP (amyloid beta precursor protein)
- SOD2 (superoxide dismutase 2)
- CYP1A1 (cytochrome P450 family 1 subfamily A member 1)
- TNFRSF1B (TNF receptor superfamily member 1B)
- MMP3 (matrix metallopeptidase 3)
- MICA (MHC class I polypeptide-related sequence A)
- HIF1A (hypoxia inducible factor 1 subunit alpha)
- TNNI3 (troponin I3, cardiac type)
- OGG1 (8-oxoguanine DNA glycosylase)
- SOX11 (SRY-box transcription factor 11)
- ADAM29 (ADAM metallopeptidase domain 29)
- SLC3A1 (solute carrier family 3 member 1)
- ITGB1 (integrin subunit beta 1)
- HLA-B (major histocompatibility complex, class I, B)
- GSTP1 (glutathione S-transferase pi 1)
- KIF5A (kinesin family member 5A)
- EPHX1 (epoxide hydrolase 1)
- SF3B1 (splicing factor 3b subunit 1)
- ANGPT2 (angiopoietin 2)
- DYNC1H1 (dynein cytoplasmic 1 heavy chain 1)
- FOXP1 (forkhead box P1)
- CYP2A6 (cytochrome P450 family 2 subfamily A member 6)
- MYH9 (myosin heavy chain 9)
- PRSS1 (serine protease 1)
- HMOX1 (heme oxygenase 1)
- HLA-A (major histocompatibility complex, class I, A)
- IGHM (immunoglobulin heavy constant mu)
- GSTM1 (glutathione S-transferase mu 1)
- MTHFR (methylenetetrahydrofolate reductase)
- GNAS (GNAS complex locus)
- TBX5 (T-box transcription factor 5)
- MIR150 (microRNA 150)
- ITIH5 (inter-alpha-trypsin inhibitor heavy chain 5)
- PPARGC1A (PPARG coactivator 1 alpha)
- NAT2 (N-acetyltransferase 2)
- FTH1 (ferritin heavy chain 1)
- FMO3 (flavin containing dimethylaniline monoxygenase 3)
- MIR499A (microRNA 499a)
- APOL1 (apolipoprotein L1)
- TP53 (tumor protein p53)
- ACE (angiotensin I converting enzyme)
- IL10 (interleukin 10)
- SMARCA4 (SWI/SNF related BAF chromatin remodeling complex subunit ATPase 4)
- B2M (beta-2-microglobulin)
- TPM2 (tropomyosin 2)
- LPL (lipoprotein lipase)
- MYD88 (MYD88 innate immune signal transduction adaptor)
- ABCB1 (ATP binding cassette subfamily B member 1)
- HSPA5 (heat shock protein family A (Hsp70) member 5)
- KMT2D (lysine methyltransferase 2D)
- MMP1 (matrix metallopeptidase 1)
- PRKAG2 (protein kinase AMP-activated non-catalytic subunit gamma 2)
- CD38 (CD38 molecule)
- CD27 (CD27 molecule)
- TNNT2 (troponin T2, cardiac type)
- MYH10 (myosin heavy chain 10)
- NEFL (neurofilament light chain)
- MYH3 (myosin heavy chain 3)
- HFE (homeostatic iron regulator)
- IGHG1 (immunoglobulin heavy constant gamma 1 (G1m marker))
- BCL2 (BCL2 apoptosis regulator)
- TGFB1 (transforming growth factor beta 1)
- HLA-DQB1 (major histocompatibility complex, class II, DQ beta 1)
- HLA-G (major histocompatibility complex, class I, G)
- NOTCH1 (notch receptor 1)
- CRLF2 (cytokine receptor like factor 2)
- FCMR (Fc mu receptor)
- MMP2 (matrix metallopeptidase 2)
- GSTA1 (glutathione S-transferase alpha 1)
- TNNT3 (troponin T3, fast skeletal type)
- TNFSF13B (TNF superfamily member 13b)
- PICALM (phosphatidylinositol binding clathrin assembly protein)
- NKX2-5 (NK2 homeobox 5)
- TCL1A (TCL1 family AKT coactivator A)
- KIF2A (kinesin family member 2A)
- HLA-DRB1 (major histocompatibility complex, class II, DR beta 1)
- CDKN2A (cyclin dependent kinase inhibitor 2A)
- ZAP70 (zeta chain of T cell receptor associated protein kinase 70)
- FTL (ferritin light chain)
- ATM (ATM serine/threonine kinase)
- ADH1C (alcohol dehydrogenase 1C (class I), gamma polypeptide)
- MYH6 (myosin heavy chain 6)
- AICDA (activation induced cytidine deaminase)
- HLA-C (major histocompatibility complex, class I, C)
- NPHS2 (NPHS2 stomatin family member, podocin)
- GSTT1 (glutathione S-transferase theta 1)
- KCNQ1 (potassium voltage-gated channel subfamily Q member 1)
- MDM2 (MDM2 proto-oncogene)
- MYH2 (myosin heavy chain 2)
- IGF1 (insulin like growth factor 1)
- SULT1A1 (sulfotransferase family 1A member 1)
- XRCC3 (X-ray repair cross complementing 3)
- FCER2 (Fc epsilon receptor II)
- SLC7A9 (solute carrier family 7 member 9)
- CCND1 (cyclin D1)
- NAT1 (N-acetyltransferase 1)
- HLA-E (major histocompatibility complex, class I, E)
- DSG3 (desmoglein 3)
- TPM1 (tropomyosin 1)
- MCL1 (MCL1 apoptosis regulator, BCL2 family member)
- MPO (myeloperoxidase)
- MYLK (myosin light chain kinase)
- MIR208A (microRNA 208a)
- ALDH2 (aldehyde dehydrogenase 2 family member)
- GATA4 (GATA binding protein 4)
- IGH (immunoglobulin heavy locus)
- SLC3A2 (solute carrier family 3 member 2)
- CYP2E1 (cytochrome P450 family 2 subfamily E member 1)
- ITIH4 (inter-alpha-trypsin inhibitor heavy chain 4)
- PRKD1 (protein kinase D1)
- MYBPC3 (myosin binding protein C3)
- BIRC3 (baculoviral IAP repeat containing 3)
- MYC (MYC proto-oncogene, bHLH transcription factor)
- CTLA4 (cytotoxic T-lymphocyte associated protein 4)
- NEFH (neurofilament heavy chain)
- DCTN1 (dynactin subunit 1)
- MYH7 (myosin heavy chain 7)
- MYL2 (myosin light chain 2)
- TNNC1 (troponin C1, slow skeletal and cardiac type)
- MME (membrane metalloendopeptidase)
- IL6 (interleukin 6)
- SPINK1 (serine peptidase inhibitor Kazal type 1)
- SLC7A5 (solute carrier family 7 member 5)
